microRNA set: NONHSAG036533
Species: Homo sapiens
Database: miEAA, NPInter mature

microRNAs (52):
hsa-miR-10a-3p, hsa-miR-10b-3p, hsa-miR-1197, hsa-miR-125a-3p, hsa-miR-125b-5p, hsa-miR-129-5p, hsa-miR-135b-5p, hsa-miR-146a-3p, hsa-miR-151a-3p, hsa-miR-154-3p, hsa-miR-155-3p, hsa-miR-196b-3p, hsa-miR-200b-5p, hsa-miR-200c-3p, hsa-miR-202-3p, hsa-miR-300, hsa-miR-302a-3p, hsa-miR-302b-3p, hsa-miR-302d-3p, hsa-miR-302e, hsa-miR-31-5p, hsa-miR-329-3p, hsa-miR-361-3p, hsa-miR-362-5p, hsa-miR-369-3p,
hsa-miR-372-3p, hsa-miR-373-3p, hsa-miR-374a-3p, hsa-miR-374b-3p, hsa-miR-374c-5p, hsa-miR-379-3p, hsa-miR-381-3p, hsa-miR-384, hsa-miR-429, hsa-miR-4319, hsa-miR-4458, hsa-miR-452-3p, hsa-miR-4676-3p, hsa-miR-489-3p, hsa-miR-494-3p, hsa-miR-495-3p, hsa-miR-520a-5p, hsa-miR-520b-3p, hsa-miR-520c-3p, hsa-miR-520d-5p, hsa-miR-520e-3p, hsa-miR-543, hsa-miR-5688, hsa-miR-655-3p, hsa-miR-7-2-3p,
hsa-miR-7153-5p, hsa-miR-892c-3p
